# SRCAP (Snf2 related CREBBP activator protein)

Organism: Homo sapiens
Source: ChEA3 tissue library, lymphatic
Content: genes co-expressed with the factor in samples of this tissue

Co-expressed genes (300):
SAP130, HCFC1, HIF1AN, ZNF142, MAML1, MOB3A, ZNF687, TAPBP, HUWE1, ZNF526, PCIF1, PROSER1, EMSY, POLR2A, LATS1, CEP72, BRD3, CCDC97, MRTFA, TUBGCP4, MED12, KAT7, ATF7IP, EYA3, AC013264.1,
CRACR2A, ZKSCAN8, SLFN12L, ZNF764, BCOR, TGOLN2, HELZ, CASP2, UBE3B, IL16, HECTD4, WDFY2, ZNF574, RBM14, DUSP18, GIT2, DPF2, DYM, GPR132, HPS3, ARID1A, RP11-526D8.11, RPS6KA5, IL2RG, CBLL1,
MAST3, ZNF236, AK3P5, DOCK2, ARHGEF6, FBXO42, TMEM234, RNF4, GPATCH8, GTPBP1, PIK3CD, CD96, TTLL4, INO80D, PARP11, GPR68, FAM120B, NUTM2G, RP11-254B13.4, KCTD7, NPAT, PREX1, TOX4, SYNRG, TTC31,
PTK2B, KMT2C, SIN3A, SP2, MMS22L, UBIAD1, MADD, SMARCC2, POLH, CELF2, CTD-3214H19.4, INPP5B, STX17, SELPLG, DCAF1, SPDYE8, GVINP1, ARID3B, FGD3, PIGS, PAK2, TMEM229B, SPDYE21, NLRC3, GPR174,
CLEC16A, CDC73, ANKRD44, INPP5D, EMBP1, RP11-468E2.4, DCLRE1C, ARHGAP9, SDR42E1, NME6, BMAL1, SCAPER, KMT2A, EXOC2, TRGV7, KLHL28, RP11-244H3.4, PIAS3, CBLB, PRUNE1, CRLF3, ANKRD52, TAMM41, STK17B, ZNF592,
IL12RB1, GON4L, NDEL1, RFX7, ADCY7, RPAP1, PSD4, ELMO1, ELF4, ADAM8, RP11-295B17.6, AC254944.1, ATXN7L1, PRAM1, TOR1A, UCP2, RORC, PPIL6, MARS2, ANKRD27, WWP2, RP11-558F24.2, RAPGEF6, RAC2, CENPCP1,
KMT2E, KLF12, ZSCAN25, RFFL, SPDYE9, ZNF292, TBC1D31, POU6F2, SLC25A40, TTLL5, NUP214, BIN2, TADA1, JARID2, DOCK8, XRN1, KRT18P31, SH2D1B, CCP110, MAU2, NCOA2, TEC, S100PBP, SOS1, ABCC10,
PRR14L, STK10, SUPT20H, CREB3L2, NCR1, EDC3, DOCK10, DCAF7, USP37, NCR2, MYO1G, PRRC2C, AP1G2, SPDYE11, SENP1, HUS1, MAPRE2, UBXN2B, NCOR1, FUT8, SPN, NFXL1, UPK3BP1, LPXN, MEI1,
SUSD6, POLR2J2, TOGARAM2, TTC22, TMIGD2, OXNAD1, LNPEP, TAF3, RNF168, CS, NCBP1, SLC35D1, DDHD1, RP11-449H3.3, RCBTB2, ZKSCAN4, NDE1, GPR75, KCNAB2, CH17-431G21.1, RPUSD3, SLC25A44, SCYL3, SNAP29, STAT1,
STAT4, ZBTB16, CIDECP1, LRRTM4, NEMP2, PHF20, MED9, LCP1, PIK3CG, TRAF3, SRRM1, TOMM20P2, YWHAZ, ZNF549, SH3BGRL3, TXK, RASSF5, ACTG1P20, RNF34, RPA1, BAZ2A, ZNF257, C5orf22, NIPAL3, DNAJC16,
RP11-420H19.3, ZNF654, RUNX2, COL4A4, PIGO, GBF1, CD300C, KDM4C, MYD88, ZBP1, NRM, HARBI1, TRIM21, FNDC9, AC141586.5, OR4A14P, CCDC141, HSH2D, TDP1, SEMA4F, KRT8P33, RBL1, BCAS2P2, NFX1, USF3,
MAML2, ELP1, FAM217B, PHACTR4, DCDC2B, IL32, CLASP1, CCDC142, RP11-393I2.2, TTC34, GLG1, PIK3R5, RP11-615J4.4, C5orf58, POM121C, ZFP36L1, CCND2, CCR6, NPIPB9, FYCO1, KIT, C10orf67, PTPN7, TTF2, MSH3
